# blastocyst formation

Organism: Mus musculus
Source: Gene Ontology annotations
Aspect: biological process
Evidence codes: IGI genetic interaction; IMP mutant phenotype

The initial formation of a blastocyst from a solid ball of cells known as a morula.

Genes annotated directly (30):
- Pramel7 (PRAME like 7): involved in, IMP PMID:28604677
- Mxi1 (MAX interactor 1, dimerization protein): acts upstream of or within, IMP PMID:27869233
- Sf3b6 (splicing factor 3B, subunit 6): acts upstream of or within, IMP PMID:23211737; IMP PMID:27869233
- Furin (furin, paired basic amino acid cleaving enzyme): involved in, IGI with Pcsk7 PMID:26416966
- Uspl1 (ubiquitin specific peptidase like 1): acts upstream of or within, IMP PMID:27869233
- Rrp7a (ribosomal RNA processing 7 homolog A): acts upstream of or within, IMP PMID:23211737; IMP PMID:27869233
- Pnldc1 (poly(A)-specific ribonuclease (PARN)-like domain containing 1): acts upstream of or within, IMP PMID:27869233
- Pbrm1 (polybromo 1): acts upstream of or within, IMP PMID:27869233
- Ptpn18 (protein tyrosine phosphatase, non-receptor type 18): acts upstream of or within, IMP PMID:27869233
- Mfn2 (mitofusin 2): acts upstream of or within, IMP (results in formation of embryo) PMID:16083859
- Zp3 (zona pellucida glycoprotein 3): involved in, IMP PMID:20382503
- Skil (SKI-like proto-oncogene): acts upstream of or within, IMP (results in formation of blastocoelic cavity) PMID:10811619
- Tm4sf1 (transmembrane 4 superfamily member 1): acts upstream of or within, IMP PMID:27869233
- Gabpa (GA repeat binding protein, alpha): acts upstream of or within, IMP PMID:27869233
- Prickle2 (prickle planar cell polarity protein 2): involved in, IMP PMID:22333836
- Actl6a (actin-like 6A): acts upstream of or within, IMP PMID:27869233
- Sf3b1 (splicing factor 3b, subunit 1): acts upstream of or within, IMP PMID:23211737; IMP PMID:27869233
- Wdr74 (WD repeat domain 74): acts upstream of or within, IMP (results in formation of embryo) PMID:21799883; IMP PMID:27869233
- Bysl (bystin-like): acts upstream of or within, IMP (results in formation of compacted morula) PMID:17242206
- Nop2 (NOP2 nucleolar protein): acts upstream of or within, IMP PMID:27869233
- Kdm4c (lysine (K)-specific demethylase 4C): acts upstream of or within, IMP PMID:19696013
- Supt6 (SPT6, histone chaperone and transcription elongation factor): acts upstream of or within, IMP PMID:27869233
- Txnrd3 (thioredoxin reductase 3): acts upstream of or within, IMP PMID:27869233
- Ccnb1ip1 (cyclin B1 interacting protein 1): acts upstream of or within, IMP PMID:17784788
- Tead4 (TEA domain family member 4): acts upstream of or within, IMP PMID:18804437
- Rpl7l1 (ribosomal protein L7-like 1): acts upstream of or within, IMP PMID:23211737; IMP PMID:27869233
- Matr3 (matrin 3): acts upstream of or within, IMP PMID:27869233
- Tjp1 (tight junction protein 1): acts upstream of or within, IMP (results in formation of embryo) PMID:18423437
- Rtn4 (reticulon 4): acts upstream of or within, IMP PMID:27869233
- Mfng (MFNG O-fucosylpeptide 3-beta-N-acetylglucosaminyltransferase): acts upstream of or within, IMP PMID:27869233

Further genes annotated to more specific terms (30):
- Cnot3 (CCR4-NOT transcription complex, subunit 3)
- Prdm14 (PR domain containing 14)
- Cited2 (Cbp/p300-interacting transactivator, with Glu/Asp-rich carboxy-terminal domain, 2)
- Nr5a2 (nuclear receptor subfamily 5, group A, member 2)
- Hopx (HOP homeobox)
- Foxd3 (forkhead box D3)
- Junb (jun B proto-oncogene, AP-1 transcription factor subunit)
- Cdx2 (caudal type homeobox 2)
- Srf (serum response factor)
- Sox17 (SRY (sex determining region Y)-box 17)
- Cnot2 (CCR4-NOT transcription complex, subunit 2)
- Rbm46 (RNA binding motif protein 46)
- Tfap2c (transcription factor AP-2, gamma)
- Nle1 (notchless homolog 1)
- Ada (adenosine deaminase)
- Cdh1 (cadherin 1)
- Hnf1b (HNF1 homeobox B)
- Cnot1 (CCR4-NOT transcription complex, subunit 1)
- Nodal (nodal growth differentiation factor)
- Sp1 (trans-acting transcription factor 1)
- Tet1 (tet methylcytosine dioxygenase 1)
- Pou5f1 (POU domain, class 5, transcription factor 1)
- Lats1 (large tumor suppressor)
- Hand1 (heart and neural crest derivatives expressed 1)
- Sp3 (trans-acting transcription factor 3)
- Cul3 (cullin 3)
- Eomes (eomesodermin)
- Lats2 (large tumor suppressor 2)
- Ctr9 (CTR9 homolog, Paf1/RNA polymerase II complex component)
- Esrrb (estrogen related receptor, beta)

Identifier: GO:0001825
Parent terms: is a anatomical structure formation involved in morphogenesis; part of blastocyst development
Child terms with annotated genes: inner cell mass cell differentiation (10); trophectodermal cell differentiation (24)
